Gene list: leiomyoma; uterine neoplasms
Species: Homo sapiens
Database: Harmonizome dataset GAD Gene-Disease Associations
Description: disease cluster belonging to disease group cancer (Genetic Association Database)
Set type: disease
Association: gene-disease associations curated from genetic association studies
Measurement: genetic association by data aggregation from genome-wide association and other genetic association studies

Genes (26):
- XPA (XPA, DNA damage recognition and repair factor)
- IL1B (interleukin 1 beta)
- DRD1 (dopamine receptor D1)
- CYP17A1 (cytochrome P450 family 17 subfamily A member 1)
- OGG1 (8-oxoguanine DNA glycosylase)
- DRD2 (dopamine receptor D2)
- ACP1 (acid phosphatase 1)
- CYP1B1 (cytochrome P450 family 1 subfamily B member 1)
- AR (androgen receptor)
- CYP19A1 (cytochrome P450 family 19 subfamily A member 1)
- MPO (myeloperoxidase)
- TP53 (tumor protein p53)
- PGR (progesterone receptor)
- XRCC1 (X-ray repair cross complementing 1)
- CCND1 (cyclin D1)
- ERCC2 (ERCC excision repair 2, TFIIH core complex helicase subunit)
- COMT (catechol-O-methyltransferase)
- VEGFA (vascular endothelial growth factor A)
- TNF (tumor necrosis factor)
- HMGA2 (high mobility group AT-hook 2)
- CDKN1A (cyclin dependent kinase inhibitor 1A)
- IGF1 (insulin like growth factor 1)
- CYP1A1 (cytochrome P450 family 1 subfamily A member 1)
- ESR1 (estrogen receptor 1)
- CDH1 (cadherin 1)
- IGF2 (insulin like growth factor 2)
